Organism: Sus scrofa
Source: Gene Ontology annotations
Aspect: molecular function
Evidence codes: IBA biological aspect of ancestor; IEA electronic annotation

Genes annotated directly (6):
- CLTA: enables, IBA; IEA
- CEMIP (cell migration inducing hyaluronidase 1): enables, IEA
- LMBRD1 (LMBR1 domain containing 1): enables, IEA
- GPR107 (G protein-coupled receptor 107): enables, IBA; IEA
- A0A287AA37: enables, IBA
- SNAP91 (synaptosome associated protein 91): enables, IBA

GO term: clathrin heavy chain binding
Binding to a clathrin heavy chain.
Identifier: GO:0032050
Parent terms: is a clathrin binding
